terazosin
Homo sapiens, DSigDB

Evidence: approved drug, ChEMBL activity

Targets (6):
- CYP1A2 (cytochrome P450 family 1 subfamily A member 2)
- CYP2C19 (cytochrome P450 family 2 subfamily C member 19)
- CYP2C9 (cytochrome P450 family 2 subfamily C member 9)
- CYP2D6 (cytochrome P450 family 2 subfamily D member 6 (gene/pseudogene))
- CYP3A4 (cytochrome P450 family 3 subfamily A member 4)
- HTT (huntingtin): Potency 4466.8 nM
